carbamoyl phosphate synthetase I deficiency pathway
Rattus norvegicus, Rat Genome Database Pathway Ontology annotations

An autosomal recessive disorder resulting from alterations in the urea cycle pathway and due to defects in the hepatic mitochondrial enzyme carbamoyl phosphate synthetase 1.

Identifier: PW:0002220
Synonyms: carbamoyl phosphate synthase I deficiency pathway
Parent terms: is a mitochondrial disease pathway; is a inborn error of urea cycle pathway
Evidence codes: ISO sequence orthology

Genes annotated directly: ISO from SMPDB (13):
- Arg1 (arginase 1)
- Asl (argininosuccinate lyase)
- Ass1 (argininosuccinate synthase 1)
- Cps1 (carbamoyl-phosphate synthase 1)
- Gls2 (glutaminase 2)
- Glud1 (glutamate dehydrogenase 1)
- Got2 (glutamic-oxaloacetic transaminase 2)
- Gpt (glutamic--pyruvic transaminase)
- Otc (ornithine transcarbamylase)
- Slc1a4 (solute carrier family 1 member 4)
- Slc1a5 (solute carrier family 1 member 5)
- Slc25a12 (solute carrier family 25 member 12)
- Slc25a15 (solute carrier family 25 member 15)
